# ESC/E(Z) complex

Organism: Drosophila melanogaster
Source: Gene Ontology annotations
Aspect: cellular component
Evidence codes: IBA biological aspect of ancestor; IDA direct assay; IPI physical interaction; NAS non-traceable author statement

A multimeric protein complex that can methylate lysine-27 and lysine-9 residues of histone H3. In Drosophila the core subunits of the complex include ESC, E(Z), CAF1 (NURF-55) and SU(Z)12. In mammals the core subunits of the complex include EED, EZH2, SUZ12 and RBBP4.

Genes annotated directly (10):
- Su(z)12 (Su(z)12): part of, IDA PMID:12408863; IDA PMID:12408864; IDA PMID:18276122; IDA PMID:22354997; 2 more
- escl (escl): part of, IDA PMID:18276122; IBA
- HDAC1 (Histone deacetylase 1): part of, IDA PMID:12408863
- jing (jing): part of, NAS PMID:35193659; IBA
- corto (corto): part of, IPI with E(z) PMID:12771214; IPI with esc PMID:12771214
- Jarid2 (Jumonji, AT rich interactive domain 2): part of, NAS PMID:35193659
- Caf1-55 (Chromatin assembly factor 1, p55 subunit): part of, IDA PMID:12408863; IDA PMID:12408864; IDA PMID:18276122; IDA PMID:22354997; 2 more
- E(z) (Enhancer of zeste): part of, IDA PMID:12408863; IDA PMID:12408864; IDA PMID:18276122; IDA PMID:22354997; 2 more
- Pcl (Polycomblike): part of, NAS PMID:35193659
- esc (extra sexcombs): part of, IDA PMID:12408863; IDA PMID:12408864; IDA PMID:18276122; IDA PMID:22354997; 2 more

Identifier: GO:0035098
Synonyms: Extra Sex Combs/Enhancer of Zeste complex; polycomb repressive complex 2; PRC2 complex
Parent terms: is a PcG protein complex; is a histone methyltransferase complex
